Organism: Rattus norvegicus
Source: Rat Genome Database disease ontology annotations
Evidence codes: ISO sequence orthology

Genes annotated directly (1):
- Eif2b4 (eukaryotic translation initiation factor 2B subunit delta): ISO from OMIM; ISO from ClinVar PMID:15054402

Disease: leukoencephalopathy with vanishing white matter 4
A leukoencephalopathy with vanishing white matter that has material basis in compound heterozygous mutation in the EIF2B4 gene on chromosome 2p23.
Identifier: DOID:0070371
Synonyms: EIF2B4-RELATED CONDITION; leukoencephalopathy with vanishing white matter 4, with or without ovarian failure; VWM4
Parent terms: is a leukoencephalopathy with vanishing white matter
